Organism: Macaca mulatta
Source: Gene Ontology annotations
Aspect: biological process
Evidence codes: IEA electronic annotation

Genes annotated directly (1):
- ZNF365 (zinc finger protein 365): involved in, IEA

Further genes annotated to more specific terms (1):
DLL1

GO term: cerebellar molecular layer morphogenesis
The process in which the anatomical structure of the cerebellar molecular layer is generated and organized. The molecular layer is the outermost layer of the cerebellar cortex. It contains the parallel fibers of the granule cells, interneurons such as stellate and basket cells, and the dendrites of the underlying Purkinje cells.
Identifier: GO:0021687
Parent terms: is a anatomical structure morphogenesis; part of cerebellar molecular layer development; part of cerebellar cortex morphogenesis
Child terms with annotated genes: cerebellar molecular layer formation (1)
